endocardium formation
Bos taurus, Gene Ontology annotations

Formation of the endocardium of the heart. The endocardium is an anatomical structure comprised of an endothelium and an extracellular matrix that forms the innermost layer of tissue of the heart, and lines the heart chambers.

Identifier: GO:0060214
Parent terms: is a anatomical structure formation involved in morphogenesis; part of endocardium morphogenesis
Aspect: biological process
Evidence codes: IEA electronic annotation

Genes annotated directly (1):
- PROX1 (prospero homeobox 1): involved in, IEA
